Organism: Xenopus laevis
Source: Gene Ontology annotations
Aspect: cellular component
Further genes annotated only to more specific terms: 335
Evidence codes: IEA electronic annotation

Genes annotated directly: located in, IEA (12):
- rb1cc1.S (RB1 inducible coiled-coil 1 S homeolog)
- ncstn.L (nicastrin L homeolog)
- vps41.S (VPS41, HOPS complex subunit S homeolog)
- XB5954440.L (provisional ortholog of major facilitator superfamily domain containing 8 L homeolog)
- mfsd8.L (major facilitator superfamily domain containing 8 L homeolog)
- tbc1d14.S (TBC1 domain family member 14 S homeolog)
- tbc1d14.L (TBC1 domain family member 14 L homeolog)
- tbc1d12.L (TBC1 domain family member 12 L homeolog)
- rb1cc1.L (RB1 inducible coiled-coil 1 L homeolog)
- tbc1d12.S (TBC1 domain family member 12 S homeolog)
- cln3.L (ceroid-lipofuscinosis, neuronal 3 L homeolog)
- ncstn.S (nicastrin S homeolog)

GO term: vacuole
A closed structure, found only in eukaryotic cells, that is completely surrounded by unit membrane and contains liquid material. Cells contain one or several vacuoles, that may have different functions from each other. Vacuoles have a diverse array of functions. They can act as a storage organelle for nutrients or waste products, as a degradative compartment, as a cost-effective way of increasing cell size, and as a homeostatic regulator controlling both turgor pressure and pH of the cytosol.
Identifier: GO:0005773
Parent terms: is a intracellular membrane-bounded organelle; part of cytoplasm
Child terms with annotated genes: lytic vacuole (282); vacuolar membrane (210); vacuolar lumen (11); autophagosome (57)
